Organism: Rattus norvegicus
Source: Gene Ontology annotations
Aspect: biological process
Evidence codes: IEA electronic annotation; ISO sequence orthology

Genes annotated directly (3):
- Vsx1 (visual system homeobox 1): acts upstream of or within, ISO | involved in, IEA
- Vsx2 (visual system homeobox 2): acts upstream of or within, ISO | involved in, IEA
- Zhx2 (zinc fingers and homeoboxes 2): involved in, ISO

Genes annotated directly: acts upstream of or within, ISO (7):
Cabp4 Irx5 Prdm1 Bhlhe22 Irx6 Ikzf1 Casz1

Further genes annotated to more specific terms (7):
- Bbs10 (Bardet-Biedl syndrome 10)
- Naglu (N-acetyl-alpha-glucosaminidase)
- Ptn (pleiotrophin)
- Rho (rhodopsin)
- Ndp (norrin cystine knot growth factor NDP)
- Cfh (complement factor H)
- Gnat2 (G protein subunit alpha transducin 2)

GO term: retinal bipolar neuron differentiation
The process in which a relatively unspecialized cell acquires specialized features of a bipolar cell, the last neuron to be generated in the retina.
Identifier: GO:0060040
Parent terms: is a glutamatergic neuron differentiation; part of neural retina development; part of retina morphogenesis in camera-type eye
Child terms with annotated genes: rod bipolar cell differentiation (3); cone retinal bipolar cell differentiation (5)
